positive regulation of fibroblast growth factor receptor signaling pathway (GO:0045743)
Homo sapiens, miEAA, GO Annotations mature

microRNAs (1):
hsa-miR-146a-5p
